Disease: holoprosencephaly
Species: Xenopus tropicalis
Database: Alliance of Genome Resources disease annotations
Description: A congenital nervous system abnormality characterized by failed or incomplete separation of the forebrain early in gestation; it is accompanied by a spectrum of characteristic craniofacial anomalies.
Identifier: DOID:4621
Synonyms: alobar holoprosencephalies; alobar holoprosencephaly; arhinencephalies; Arhinencephaly; DeMyer sequence; Holoprosencephalies
Parent terms: is a chromosomal disease; is a syndrome; is a congenital nervous system abnormality; is a Agenesis of Corpus Callosum; is a Multiple Abnormalities; is a Craniofacial Abnormalities
Child terms with annotated genes: agnathia-otocephaly complex (4); chromosome 1q41-q42 deletion syndrome (1); Holoprosencephaly 13, X-linked (1); holoprosencephaly 12 (1); holoprosencephaly 2 (1); holoprosencephaly 9 (1); holoprosencephaly 3 (1); holoprosencephaly 7 (1); holoprosencephaly 11 (1); holoprosencephaly 5 (1); holoprosencephaly 4 (1)
Evidence codes: IEA electronic annotation

Associated genes (12):
- zic4 (Zic family member 4): implicated via orthology, IEA based on ref-2 (Cel)
- zic2 (Zic family member 2): implicated via orthology, IEA based on ZIC2 (Hsa), ref-2 (Cel)
- shh (sonic hedgehog): implicated via orthology, IEA based on SHH (Hsa)
- nosip (nitric oxide synthase interacting protein): implicated via orthology, IEA based on Nosip (Mmu)
- pign (phosphatidylinositol glycan anchor biosynthesis class N): implicated via orthology, IEA based on Pign (Mmu)
- ptch1 (patched 1): implicated via orthology, IEA based on PTCH1 (Hsa)
- six3 (SIX homeobox 3): implicated via orthology, IEA based on SIX3 (Hsa)
- zic5 (Zic family member 5): implicated via orthology, IEA based on ref-2 (Cel)
- plch1 (phospholipase C eta 1): implicated via orthology, IEA based on PLCH1 (Hsa)
- cyp26a1 (cytochrome P450 family 26 subfamily A member 1): implicated via orthology, IEA based on cyp26a1 (Dre)
- pgap1 (post-GPI attachment to proteins 1): implicated via orthology, IEA based on Pgap1 (Mmu)
- tgif1 (TGFB induced factor homeobox 1): implicated via orthology, IEA based on TGIF1 (Hsa), tgif1 (Dre)

Further genes annotated to more specific terms (9):
cdon, cnot1, foxh1, gli2, LOC101730723, prrx1, stag2, tp53bp2, trappc10
